somite 10 sclerotome
Mus musculus, Alliance of Genome Resources curated wild-type expression

Identifier: EMAPA:16431
Parent terms: part of somite 10; part of trunk sclerotome
Aspect: anatomical structure

Genes expressed here (1):
- Myf5 (myogenic factor 5): (TS15, immunohistochemistry) PMID:7929574
